Organism: Mus musculus
Source: Enrichr library COVID-19 Related Gene Sets 2021
Set type: gene sets from coronavirus studies: infection signatures, host interactors and screen hits
Resource: https://maayanlab.cloud/covid19/

Genes (52):
- Alas2 (aminolevulinic acid synthase 2, erythroid)
- Ankrd33 (ankyrin repeat domain 33)
- Asgr1 (asialoglycoprotein receptor 1)
- Bex1 (brain expressed X-linked 1)
- Ccl17 (C-C motif chemokine ligand 17)
- Cd19 (CD19 antigen)
- Cd207 (CD207 antigen)
- Cdh16 (cadherin 16)
- Chrdl1 (chordin-like 1)
- Chrm2 (cholinergic receptor, muscarinic 2, cardiac)
- Clec12b (C-type lectin domain family 12, member B)
- Cnr1 (cannabinoid receptor 1)
- CST9L
- Cyp1a1 (cytochrome P450, family 1, subfamily a, polypeptide 1)
- CYP2F1
- Dhrs7c (dehydrogenase/reductase 7C)
- Doc2b (double C2, beta)
- Emilin3 (elastin microfibril interfacer 3)
- Fabp1 (fatty acid binding protein 1, liver)
- Fabp3 (fatty acid binding protein 3, muscle and heart)
- Fam181b (family with sequence similarity 181, member B)
- Fcer2a (Fc receptor, IgE, low affinity II, alpha polypeptide)
- Fmo3 (flavin containing monooxygenase 3)
- Fstl4 (follistatin-like 4)
- Gdpd2 (glycerophosphodiester phosphodiesterase domain containing 2)
- Gria1 (glutamate receptor, ionotropic, AMPA1 (alpha 1))
- Hbb (hemoglobin beta chain complex)
- Hepacam2 (HEPACAM family member 2)
- Il36g (interleukin 36G)
- Kcna6 (potassium voltage-gated channel, shaker-related, subfamily, member 6)
- Lrrc3b (leucine rich repeat containing 3B)
- Mb (myoglobin)
- Mdfi (MyoD family inhibitor)
- Mogat1 (monoacylglycerol O-acyltransferase 1)
- Mrgprx3-ps (MAS-related GPR, member X3, pseudogene)
- Neurog1 (neurogenin 1)
- Nkpd1 (NTPase, KAP family P-loop domain containing 1)
- Nr5a1 (nuclear receptor subfamily 5, group A, member 1)
- Ntrk2 (neurotrophic tyrosine kinase, receptor, type 2)
- Oscar (osteoclast associated receptor)
- Paqr9 (progestin and adipoQ receptor family member IX)
- Pla2g5 (phospholipase A2, group V)
- Pnliprp1 (pancreatic lipase related protein 1)
- Pon1 (paraoxonase 1)
- Prdm8 (PR domain containing 8)
- Sack1b (scaffolding CK1 anchoring protein B)
- Slc4a1 (solute carrier family 4 (anion exchanger), member 1)
- Snca (synuclein, alpha)
- Spaca7 (sperm acrosome associated 7)
- Tgm4 (transglutaminase 4 (prostate))
- Trim10 (tripartite motif-containing 10)
- Upk2 (uroplakin 2)

Gene list: SARS Perturbation 59 Down Genes from GEN3VA Mouse Lung; Accession: GSE68820 Platform: GPL7202 Entry 2
Study: GSE68820
